CFTR in Sperm Capacitation and Acrosome Reaction
Homo sapiens, Enrichr library Elsevier Pathway Collection

Set type: genes taking part in a curated pathway
Resource: http://www.transgene.ru/disease-pathways/

Genes (14):
PLD1, ACR, ALB, ADCY10, AKAP4, AKAP6, AKAP3, SLC26A3, CABYR, VCP, APOB, CFTR, CAMK4, SLC26A8
